Organism: Arabidopsis thaliana
Source: Gene Ontology annotations
Aspect: biological process
Evidence codes: IBA biological aspect of ancestor; IEA electronic annotation; ISS sequence or structural similarity

Genes annotated directly (6):
- EMB2804: involved in, IEA
- KIS: involved in, IEA; IBA
- PFD3 (prefoldin 3): involved in, IBA
- POR (C-CAP/cofactor C-like domain-containing protein): acts upstream of or within, ISS PMID:12225668
- TTN1 (ARM repeat superfamily protein): acts upstream of or within, ISS PMID:11959844 | involved in, IEA
- TTN5 (ADP-ribosylation factor family protein): acts upstream of or within, ISS PMID:11959844

GO term: tubulin complex assembly
The aggregation and bonding together of alpha- and beta-tubulin to form a tubulin heterodimer.
Identifier: GO:0007021
Synonyms: tubulin assembly
Parent terms: is a protein-containing complex assembly
Child terms with annotated genes: post-chaperonin tubulin folding pathway (4)
